# chloride

Organism: Homo sapiens
Source: Harmonizome dataset Phosphosite Textmining Biological Term Annotations
Set type: biological term
Association: protein-biological term associations by occurrence of biological term in abstracts of publications describing phosphosite on protein
Measurement: association by text-mining

Genes (53):
- ACACA (acetyl-CoA carboxylase alpha)
- AKT1 (AKT serine/threonine kinase 1)
- AQP2 (aquaporin 2)
- AQP4 (aquaporin 4)
- AQP5 (aquaporin 5)
- BEST1 (bestrophin 1)
- CCND1 (cyclin D1)
- CDKN1A (cyclin dependent kinase inhibitor 1A)
- CFTR (CF transmembrane conductance regulator)
- CHRM2 (cholinergic receptor muscarinic 2)
- CLCN2 (chloride voltage-gated channel 2)
- CLCN3 (Cl-/H+ antiporter 3)
- CLIC5 (CLIC family member 5)
- CTNNB1 (catenin beta 1)
- ESR1 (estrogen receptor 1)
- FSCN1 (fascin actin-bundling protein 1)
- G6PD (glucose-6-phosphate dehydrogenase)
- GJA4 (gap junction protein alpha 4)
- GPHN (gephyrin)
- GRIN1 (glutamate ionotropic receptor NMDA type subunit 1)
- GSK3A (glycogen synthase kinase 3 alpha)
- GSK3B (glycogen synthase kinase 3 beta)
- ICAM3 (intercellular adhesion molecule 3)
- JUN (Jun proto-oncogene, AP-1 transcription factor subunit)
- KCNJ1 (potassium inwardly rectifying channel subfamily J member 1)
- KRT18 (keratin 18)
- MAP2 (microtubule associated protein 2)
- MAPK1 (mitogen-activated protein kinase 1)
- MAPK3 (mitogen-activated protein kinase 3)
- MAPK8 (mitogen-activated protein kinase 8)
- MCAM (melanoma cell adhesion molecule)
- MSN (moesin)
- MYC (MYC proto-oncogene, bHLH transcription factor)
- NFKBIA (NFKB inhibitor alpha)
- NHERF1 (NHERF family PDZ scaffold protein 1)
- OXSR1 (oxidative stress responsive kinase 1)
- P2RY1 (purinergic receptor P2Y1)
- PDE4D (phosphodiesterase 4D)
- PDHA1 (pyruvate dehydrogenase E1 subunit alpha 1)
- PIKFYVE (phosphoinositide kinase, FYVE-type zinc finger containing)
- PLA2G4A (phospholipase A2 group IVA)
- PRKAA1 (protein kinase AMP-activated catalytic subunit alpha 1)
- PRKCQ (protein kinase C theta)
- PRKCZ (protein kinase C zeta)
- RAPGEF1 (Rap guanine nucleotide exchange factor 1)
- RPS6KA1 (ribosomal protein S6 kinase A1)
- SGK1 (serum/glucocorticoid regulated kinase 1)
- SLC12A1 (solute carrier family 12 member 1)
- SLC12A2 (solute carrier family 12 member 2)
- SLC12A3 (solute carrier family 12 member 3)
- SLC12A5 (solute carrier family 12 member 5)
- SLC12A6 (solute carrier family 12 member 6)
- STK39 (serine/threonine kinase 39)
